# GO0043198 dendritic shaft

Organism: Homo sapiens
Source: miEAA, miRWalk GO mature

microRNAs (61):
hsa-miR-615-3p, hsa-miR-1-3p, hsa-miR-331-3p, hsa-miR-221-3p, hsa-miR-181b-5p, hsa-let-7a-5p, hsa-miR-26a-5p, hsa-miR-17-5p, hsa-miR-183-5p, hsa-miR-16-5p, hsa-miR-192-5p, hsa-miR-335-5p, hsa-miR-33a-5p, hsa-miR-18a-3p, hsa-miR-328-3p, hsa-miR-101-3p, hsa-miR-106a-5p, hsa-miR-423-3p, hsa-miR-34a-5p, hsa-miR-346, hsa-miR-542-3p, hsa-miR-130a-3p, hsa-miR-193b-3p, hsa-miR-20a-5p, hsa-miR-3620-3p,
hsa-miR-1260b, hsa-miR-214-3p, hsa-miR-425-5p, hsa-miR-92a-3p, hsa-miR-200c-3p, hsa-miR-320a-3p, hsa-miR-99b-3p, hsa-miR-100-5p, hsa-miR-124-3p, hsa-miR-484, hsa-miR-106b-5p, hsa-miR-26b-5p, hsa-miR-196a-5p, hsa-miR-3200-3p, hsa-miR-103a-3p, hsa-miR-145-5p, hsa-miR-520c-3p, hsa-miR-222-3p, hsa-miR-1226-3p, hsa-miR-93-3p, hsa-miR-625-5p, hsa-miR-15a-5p, hsa-miR-133a-3p, hsa-miR-133b, hsa-miR-532-3p,
hsa-miR-500a-5p, hsa-miR-30a-5p, hsa-miR-215-5p, hsa-let-7d-5p, hsa-miR-155-5p, hsa-miR-744-5p, hsa-miR-92b-3p, hsa-miR-562, hsa-miR-877-3p, hsa-miR-200a-3p, hsa-miR-96-5p
